GeneRIF Biological Term Annotations
Organism: Homo sapiens
Source: Harmonizome
Statements describing functions of genes distilled from biomedical publications

anagrelide: GATA1, PDE3A, ZFPM1
  A 1,5-dihydroimidazo[2,1-]quinazoline having an oxo substituent at the 2-position and chloro substituents at the 6- and 7-positions. (Chemical Entities of Biological Interest Ontology, CHEBI_142290)
temsirolimus: AKT1, BRAF, MTOR, VEGFA
phe522: FANCD2, FANCE
coast: NPSR1, SLC6A3
ss1: GRPR, ITGB1, S100A3
society: EGFR, FOXP3, HOXA10, LTF
lsil: BAG1, CDKN2A, MCM2, MKI67, PARP1
mir29ab1: MIR29A, MIR29B1
tey: MAPK1, MAPK3
hydralazine: AOX1, APC, FLT1, NAT2
  The 1-hydrazino derivative of phthalazine; a direct-acting vasodilator that is used as an antihypertensive agent. (Chemical Entities of Biological Interest Ontology, CHEBI_5775)
cortistatin: CORT, GHRL, SST, SSTR2
peer: DRD4, LEP, SLC6A3, SLC6A4, TPH1
albipunctatus: RDH5, RLBP1, RPE65
drb11196: HLA-DQB1, HLA-DRB1
osx: RIOX1, DDIT3, NFATC1, RUNX2, SP7, TNF
ash: GSTT1, MTHFR
resolvin: CMKLR1, FPR2, GPR32, NR2C2, PTGS2
collins: POLR1C, POLR1D, TCOF1
pityriasis: CARD14, CX3CL1, FOXP3, TNFRSF8
micropenis: AHR, AHRR, AR, INSL3, NR5A1, SRD5A2
  Abnormally small penis. At birth, the normal penis is about 3 cm (stretched length from pubic tubercle to tip of penis) with micropenis less than 2.0-2.5 cm. (Human Phenotype Ontology, HP_0000054)
pik3c3: BECN1, PIK3C3, PRNP
  phosphatidylinositol 3-kinase, catalytic subunit type 3.  (NCBI Entrez Gene Database, 5289)
k19: KRT19, TNF
pedicle: CXCL8, IL6, TNF
hypomineralization: ANKH, DMP1
alkali: INSRR, ROCK1
tri: ANXA4, CR1, KDM4A, KDM5A, TP53
homotetrameric: ABCA1, DPYSL2, GAPDHS, SNAP23, TRMT61B
p0026: CHDS3, CXCL12, KLK7, RTN4, TNF
vardenafil: PDE5A, TPM1
  The sulfonamide resulting from formal condensation of the sulfo group of 4-ethoxy-3-(5-methyl-7-propylimidazo[5,1-f][1,2,4]triazin-4(1H)-one-2-yl)benzenesulfonic acid and the secondary amino group of 4-ethylpiperazine. (Chemical Entities of Biological Interest Ontology, CHEBI_46295)
scd23: CD40, CR2, FCER2, ICAM1, IL4, IL6
